# Norovirus Hu/GII.4/NIHIC11.3/2013/USA capsid protein VP1 (gene: VP1)

Organism: Homo sapiens
Source: Enrichr library Virus-Host PPI P-HIPSTer 2020
Set type: human proteins that interact, or are predicted to interact, with a virus or viral protein
Resource: http://phipster.org/

Genes (52):
AP2A1, APP, ATM, B2M, BAG3, BRCA1, CD8A, CDK2, CSNK2A1, CTNNB1, EGFR, ELAVL1, ENO1, EP300, ERBB2, ERBB3, EZR, FLNA, FN1, GRB2, GRK2, GSK3B, HLA-A, HSPA5, IGSF8,
ITGA4, LILRB1, MSN, NPM1, PFAS, PIK3R1, SFN, SQSTM1, SRC, STAT1, STAT3, SUMO1, SUMO2, TARS1, TERF1, TERF2, THBS1, TRIB3, UBC, UBD, VCAM1, YWHAB, YWHAE, YWHAG, YWHAH,
YWHAQ, YWHAZ
